Organism: Sus scrofa
Source: Gene Ontology annotations
Aspect: biological process
Evidence codes: IEA electronic annotation

Genes annotated directly: involved in, IEA (5):
NELFB, NELFCD, NELFE, SUPT4H1, SUPT5H

GO term: transcription pausing by RNA polymerase II
A transcription halt following transcription initiation but prior to elongation, during which RNA polymerase II pauses approximately 20-60 nucleotides downstream of the transcriptional start site before proceeding into productive elongation. Transcription pausing starts following phosphorylation of the C-terminal domain (CTD) of RNA polymerase II subunit POLR2A at Ser-5 and stops following phosphorylation of POLR2A by the P-TEFb complex.
Identifier: GO:0160239
Synonyms: promoter proximal pausing by RNA polymerase II
Parent terms: is a RNA biosynthetic process; part of transcription by RNA polymerase II
